# Hennekam syndrome

Organism: Homo sapiens
Source: Enrichr library Rare Diseases AutoRIF ARCHS4 Predictions
Set type: genes associated with a disease
Resource: https://amp.pharm.mssm.edu/geneshot/

Genes (200):
ABL1, ACACA, ACIN1, ACLY, ACTN4, ADAMTS7, ADGRA2, ADGRL2, AFAP1, AFDN, AFF4, AMOTL1, ANKRD17, ANKRD52, AP3D1, ARHGAP35, ARHGEF12, ARHGEF17, ASXL1, ATN1, ATRN, BCAR1, BLTP2, CARM1, CDC42BPB,
CHD4, CIC, CKAP5, CNOT1, CNOT12, COL16A1, COL5A1, CSNK1E, CTNNA1, CTNND1, DAB2IP, DAG1, DDB1, DIDO1, DLG5, DOCK1, DST, DVL3, DYNC1H1, EIF3A, EIF4G1, EP400, EPB41L2, ERF, EVC,
FAM168B, FBXL19, FGFR1, FKBP10, FLNB, FSTL1, FUBP3, GANAB, GBF1, GCN1, GPR107, GTF2I, GTF3C1, HCFC1, HDLBP, HERC2, HNRNPU, HNRNPUL1, HTT, HUWE1, ILF3, INCENP, INPPL1, INTS1, IPO5,
IPO7, IRS1, KDM3B, KDM5C, KHSRP, KIRREL1, KPNB1, LAMB1, LAMB2, LAMC1, LARP1, LMNB2, LRP1, LRP5, LRP6, MACF1, MAP4, MCM3AP, MEGF8, MKI67, MPRIP, MRC2, MTCL2, MTOR, MYH10,
MYO1C, NACC1, NAV2, NCKAP1, NCOR2, NDST1, NEO1, NFATC4, NFE2L1, NID1, NOMO1, NSD1, NSD2, NT5DC2, NUMA1, NUP205, PANK3, PARVA, PHRF1, PIP5K1A, PKD1P1, PLCG1, PLXNA1, PLXNB2, POFUT2,
POLR2A, PRKDC, PRPF8, PRR12, PRRC2A, PRRC2B, PTK7, PTMS, PTPN11, PTPN13, PTPN14, PTPN21, PTPRK, PTPRS, PXDN, QSER1, RAD23B, RAI1, RAI14, RP11-958N24.1, RRBP1, SCAF1, SCARF2, SCRIB, SEC16A,
SELENON, SEPTIN10, SERPINH1, SFPQ, SH3BP4, SH3PXD2A, SH3PXD2B, SLC12A4, SLC39A7, SLC4A2, SMARCD1, SNRNP200, SNX33, SPTAN1, SPTBN1, SRCAP, SREBF2, SRRM2, SSRP1, SUPT6H, TAOK2, TBC1D16, TCF20, TEAD1, TEAD2,
TEAD3, TENM3, TJP1, TNPO1, TNPO2, TNRC6A, TRIM28, TRIO, TRIP12, TRRAP, UBFD1, UBR4, UGGT1, URB1, VAV2, WNK1, WWC2, XPO1, YAP1, YLPM1, ZBTB12, ZC3H7B, ZCCHC14, ZFYVE9, ZNF664
